microRNA set: sperm midpiece (GO:0097225)
Species: Rattus norvegicus
Database: miEAA, GO Annotations indirect mature

microRNAs (3):
rno-miR-1-3p, rno-miR-181d-3p, rno-let-7a-5p
